# GSD IV, combined hepatic and myopathic

Organism: Homo sapiens
Source: Rat Genome Database disease ontology annotations
Evidence codes: IAGP association of genotype and phenotype

Genes annotated directly (1):
- GBE1 (1,4-alpha-glucan branching enzyme 1): IAGP from ClinVar

Identifier: DOID:9006915
Synonyms: glycogen storage disease IV, combined hepatic and myopathic
Parent terms: is a glycogen storage disease IV
